lateral dorsal nucleus of thalamus
Homo sapiens, Harmonizome dataset Allen Brain Atlas Prenatal Human Brain Tissue Gene Expression Profiles

Set type: tissue
Association: gene-tissue associations by differential expression of gene across tissues
Measurement: gene expression by microarray

High expression (1107):
PRKCD, ZHX1, LOC729732, TRH, MEAF6, LGALS14, ARHGEF16, LOC441228, COL6A6, DEFA5, RPS6KC1, NRXN1, PLEKHA8, DKK2, ZIC5, LINC00937, TLN2, TLDC2, BSPRY, SMPDL3B, HACD1, MAL2, CREB3L3, FAM185A, ADAMTS18,
LPCAT4, B3GNT3, ABCG4, PSMC1, PTPRF, DYNC1H1, GNMT, RDH10, CNTN5, SDC3, RSPO1, KCNK17, CAPZA3, ZIC2, COTL1, SPTSSB, RASGRP3, CIT, TMT1B, DEPTOR, NTNG1, GALNT14, DCTN1, ZFP90, CFAP144P1,
GSTP1, KLHL34, ABHD12B, SLC25A10, ARHGEF17, TSPAN15, C22orf42, SYT15, PYGB, EFCC1, SLC25A15, B3GALT4, ZDHHC9, PRICKLE1, ACHE, ADGRA1, OLFM1, ANO2, PPL, NAPSA, KLK5, PDGFB, KLK10, CASK, ACTG1,
UNC13A, ARMC9, ATXN7L3B, ZIC4, ATP1B3, FAM163A, LGALS13, MAPKAP1, LOC100129935, DPYSL5, ADAT2, CBS, MATN3, INGX, AP1S3, RRAGC, GALNT9, S100A6, MEI1, FAM43A, INA, DDHD2, SLC38A1, ACSL3, MAN2B2,
CFAP263, PTPN20, BMP4, EHD1, SPTLC2, SERPINF1, GGTA1P, VCPKMT, C17orf75, GGH, ANXA8, POF1B, LOC100129361, LGALS16, TMEM163, LOC339803, NUDT8, SLC27A4, ARSD, LRRC75A, NRN1, ZFHX3, FHDC1, SH3BP4, PUM1,
RTL9, CEP19, NTAQ1, TERF1, SYNE4, SNTG1, PRKAG2, HOMER2, SEZ6L2, VWA1, MAP1B, DOK4, FXN, IGSF21, GLYATL1P2, WASH3P, CHRNA2, ADCY9, ZIC1, ATL1, GPC1, PIKFYVE, DENND2A, MYF6, RSPO4,
PLPP2, ACTL7B, HOMEZ, SLC9B2, HSPA1A, SERPINA5, BCAT1, CCNI, RNF125, SPIDR, CLPTM1L, DDX11L5, TSPYL6, KLC3, LARP1, CHI3L2, FZD9, GNL2, PGAP4, SPINT2, CLN8, C20orf204, CD55, S1PR2, LOC653602,
B3GLCT, PYCR1, PSMB6, NOP14-AS1, AP2B1, DKK4, ABR, CALB2, CEACAM21, PIWIL2, TAS2R30, CPNE4, ASB2, VDAC3, SYNE3, CDS2, KCNH6, MMS19, PLEKHB1, ZNRF1, BECN1, SIRPA, EPCIP, PITPNA, SPTBN1,
PIGT, PDE5A, TMEM51, POLR1G, NIPAL1, C8G, SDR16C5, GPAT2, PEDS1, ASS1, LY6S-AS1, IL15, CACHD1, AHR, MCF2L-AS1, RNF220, RINL, SYT3, FSD1, KRT86, FLJ32790, FOXH1, TRPM6, LHX9, KRT16,
MAP3K9, MTHFD2, SLC5A6, ELMO3, RASSF7, TTPAL, CLMN, TCF7L2, STRBP, ASCL4, RGS16, TMEM52, INPP4A, TTC9, GRID2IP, FOXD4L3, GGCT, PGM2L1, ST8SIA2, CEP170B, GRM4, PCDHAC1, PTN, NANS, LOC729739,
CYB561, GDF2, ERLN, MFSD11, TUBB2A, SEZ6L, MFSD12, ALK, POLDIP2, PMEL, RP9P, ZBTB43, BPGM, HCG18, MB, SEC61A2, PPP1R21, CNTN4, PARD3, TP53I3, INPP5A, CADM1, ZCCHC17, APMAP, DKK3,
FAM182B, SYCE3, ANKRD30BL, AVL9, RASL10B, MYH7, AARSD1, SHD, SLC35E3, CDC37, BASP1, OTOS, YWHAZ, UBTD1, CHST1, NCMAP, PRB1, PSMD4, VDAC1, SLC38A8, NAV1, UPRT, OSBPL11, TRIM2, C2CD2,
LOC649294, KIF21A, EPPK1, ASMTL, CD320, ST8SIA6, SLC9A6, FAM20C, TSPAN11, FRY, CNKSR1, RUBCNL, ARSA, PDZD7, GBX2, TCERG1L, GPR61, UBE2Z, SIRT3, CBX5, SDC1, ATPSCKMT, DFFA, GAP43, FKBP1B,
EXTL3, CYP2S1, EEF1A1P24, PRXL2C, NUTF2, HERC1, LOC646127, SLC67A1, PBLD, MMAB, XXYLT1, TIMM50, B4GALT5, KITLG, FGF23, SIRT6, DACT2, NDUFAF1, WNT3, ARHGAP26, OPRM1, EXOC1, ITGB1BP2, TONSL, KANK3,
GNG8, YWHAB, PLXNA1, AAGAB, C2orf92, TXN, NECAB2, GDPD5, GNG4, AP3S1, PAPSS1, EMC1, LOC729839, PAMR1, FANCC, LOC643201, SHISAL1, CLUH, MTURN, ATG16L2, TMC6, RRAGA, EPHA6, OTUB2, SLC4A3,
MAGED1, OTUD6B, EPHB3, NQO1, SLC35G2, ZDHHC16, SOST, TMEM26, EPHA1, DNAAF10, CD27-AS1, HRH3, DENND2D, GNAS, TNNI3, UBC, YKT6, POMZP3, TSPAN33, SV2C, LINC00467, MAGEC3, IGSF10, WDR31, PRKACA,
ST3GAL5, ARPC2, STAMBP, MTMR2, CEACAM4, PIGP, ARID3A, RTP1, MEF2A, FOXA1, SHOX2, HMGCS1, PLA2G12B, ROBO3, EPHX1, RAB10, ARID5B, RGMA, IZUMO4, FBP2, SNTB1, FBLIM1, CHKA, ITGB6, YWHAH,
WNK3, INPP4B, COX6B2, PALM2AKAP2, PLA2G12A, PPCS, SCN11A, ABCA3, OVOS1P, PTPN3, RHBG, CYP2C18, HAS3, CCR10, TPD52, LCP2, FUT1, LDLR, CHMP1A, TMEM260, FBXO31, NR6A1, DDAH1, ELAPOR2, CDKN2D,
MYL7, ANXA3, ULK4P3, CXorf58, STK11IP, RHEBL1, VCX, DENND1C, TPM3, CACNA1G, GRIK1, PFKP, TCEAL4, PRMT6, NRXN2, CFAP74, NBDY, LAIR2, ACTC1, C8A, IL17RA, PRR19, DNAJC6, LOC154761, FCHSD2,
CALML3, MAPT, TUBG1, BLOC1S2, SAMD12, COX18, CYP4F35P, FAAP100, JOSD1, ZNF471, ATP1B1, SELENOI, SNX24, ACRV1, NAGS, TOR1B, ZPBP, BCKDHB, CRYBA2, RAB6D, SHC1, AHNAK2, N4BP3, ATP6V0B, THUMPD3,
PAGE4, LOC100288798, SH2D5, IGFBP6, LEF1, CLEC16A, PPP4R4, DTWD2, ECPAS, C2orf15, ENTPD2, GRK5, CATSPERB, PIAS3, WNT5B, TDO2, AMDHD1, CACNB2, VPS35, TUBB, FIGNL2, TASL, VCX2, PPFIBP1, NSUN5P2,
ABCD1, AP3D1, ATP6AP1, CPNE9, PFKL, SEPHS1P1, EEF2KMT, GPR26, FIG4, POU2F2, MYADM, MRPS15, PKM, AKAP12, HACD3, MTHFS, NRSN2, LOC100126784, CLC, CDR2, IRF5, PSEN2, DNAH14, TBC1D22A, HSPA1B,
OAZ3, TUBB7P, DNAAF1, CPAMD8, HSPA5, CACNA1C, KRAS, CCDC125, PLD6, RIPPLY1, FSTL3, ABAT, MYO1C, PLEC, TINCR, FUCA1, STAC, AVEN, CHRND, CCT5, CHRNB4, ARMC5, MAP6, TENM2, RPH3A,
FKBP1A, CRYBG2, RRAGB, TOM1L1, C3orf70, LOC645769, ZAP70, DGKZ, PPP1R3E, FAAP24, FRAS1, PRXL2B, CLSTN3, SH2D3A, FBP1, ASH2L, ZDHHC22, KCNC3, DDHD1, JAK1, GPC3, ROPN1L, KCNJ1, ZNF629, MAEA,
GOLM1, RGS19, ZDHHC7, LOC392145, CD83, PRMT2IP, SLC61A1, AIFM2, MYOZ1, TPM3P9, KRTAP5-2, PARP6, DR1, ZFAND4, CLCN2, PSMC1P4, ADAMTS16, RNF217, LOC388692, OTUD5, NDRG3, MYO9A, ACBD7, CUTA, MTIF2,
SURF6, SURF4, RAB6A, COPS7A, ANKRD17, CBLL2, ILDR1, CFDP1, GLG1, GOT1, LIG4, PCDHA5, PRKCH, DHRS1, ZNHIT1, SLCO1B7, SCN2B, FBXL2, GALNT18, ANKEF1, NPSR1, CHMP4B, LINGO3, OPTN, PROK1,
LNPK, SH3BGRL3, ECHS1, CHD8, LINC01128, NCBP2, PPIAL4G, ZNF542P, TC2N, TUBG2, PPP2CB, GOT2, ALAD, C19orf12, ZDHHC14, TNFRSF21, GPRASP3, USP32, PROX1, KRT8, UQCC2, CIMIP2A, DGLUCY, SLC45A1, PSMD7,
TRO, NRSN1, NTM, DHRS7, HABP4, TPM1, SRPK2, LGI4, WLS, LOC728392, TMEM245, GLOD4, LZTR1, FZD10, TCL1A, ZFHX4, RPE65, EPSTI1, MINDY2, EPS8L1, CMAS, UCHL1, ANKRD7, ENTPD6, TUBB3,
TXNDC5, PTGR1, CNDP2, GFRA3, CCDC137, SCN1A, XK, AKAP19, CDKN1C, SH2D3C, NPHS1, PLCD4, COA8, CCNL2, STRAP, UBLCP1, MGAT4B, KIF5A, C5orf22, CACNA2D3, FAM110A, VAT1, FGF21, LRTM2, KLB,
NDUFB2-AS1, ERGIC1, EVI5L, DYNLL1, IQCH, MARK2, STOML1, NSUN5P1, WASH2P, SEPTIN4, FZD10-AS1, NAP1L6P, RUSC1-AS1, CTHRC1, ZFP2, P2RY8, GLT1D1, GPA33, IFI27L1, FAM156A, CKAP4, PRKAR2A, ATP2C1, MME, MAP1LC3B,
MYBPC2, NOMO1, CEP104, ZNF470, PNLIPRP2, BOLL, SLC66A3, PIGQ, SETDB2, LINC00324, ASB12, LDHD, RTL8C, HERC2, BCL3, CAPZA1, CDC42EP2, SLC26A8, YIPF1, MAGEE1, RGS14, MID1IP1, DHCR7, ZFHX4-AS1, MESP2,
NIPAL3, LY6G5B, MYADML2, PCDHA1, HEATR4, ESPN, CRYBB2, TRAM2, LONP2, CSTPP1, WDR1, STARD10, WWP2, KCNJ12, CCDC80, TP53BP1, CC2D2B, ETS2, GREB1, TMEM233, ILDR2, SPIN1, GRB10, KRT19, DMKN,
MAP1A, BBOF1, PIP4K2C, C2CD2L, LCMT1, RNFT2, RAB6B, SLC25A13, NUDT16L2P, TMEM242, SGSH, SRSF5, TCAF2, BATF2, ZCWPW1, COG4, NME2, NCR3, LOC643797, NDUFA12, CRIP1, COX8C, SAMD5, RAB22A, RUFY3,
ADM2, COPS9, GAL, SLC5A2, FAM86C1P, DNAJC7, LOC441268, PLD3, LOC100128922, AP2A2, DYNLRB1, CMSS1, PANK3, NXPE3, GPR153, FDPS, TARS1, ZFYVE21, ABLIM1, HMGCR, ANK1, GNL3L, RARS1, DNAJC27, M1AP,
PNLDC1, PNMA8A, JPT1, KCMF1, NR0B2, CASP9, ASPSCR1, KRT81, KIRREL3, GABBR2, ATP6AP2, LINC00623, SNAP91, MCF2, C1orf53, B3GAT2, PPIL1, NEURL3, APBA2, POSTN, PGRMC1, TLNRD1, NIPA2, CALY, LMLN,
SLX4IP, ENTREP3, PEG3, MIER3, SLC6A10PB, TXNDC16, SYNJ1, PRKACG, INTS3, PSCA, ZMYM4, VASN, SHOC2, PGAM2, GSK3B, COMMD1, GLS, PAQR4, HSD3B7, PRSS50, TMEM41A, SYT9, SMOC2, CLDN3, BAIAP3,
TMEM169, STMN2, CADPS, EPHA4, GFPT1, DUSP13B, PTGES2-DT, YAF2, LDOC1, FH, FDX2, STN1, SLC75A1, STARD3NL, TM9SF4, SLC2A6, ZFP42, PLEKHG5, SLC25A41, NTF3, DUSP22, OLFM2, TBC1D24, LYPD5, PSD2,
GALNT11, EYA4, LOC642852, GUF1, CLTC, CFAP184, ZDHHC24, METTL8, TUBA1A, ARL4C, IL17A, ENTPD7, ENO2, NMNAT1, FBXW10, TSNAXIP1, KCNJ11, YWHAQ, C3orf62, BCAP31, LINC01346, HYPK, TBC1D16, MIF, NETO2,
MAPDA, COA3, GPI, RAB3B, KLLN, CRIPTO3, FAM177A1, HSD17B1, TMEM65, LRRK1, ISG15, ABCC8, USP34, HDC, GCNT3, TRPM4, GARS1, SPATA45, TMEM215, CD200, KDELR1, WSB2, KCNA4, KCTD11, PCSK1N,
ZNF735, TDH, FAM238C, PIERCE1, BRINP3, DZIP3, SLC9A1, TARS3, EIF4G2, METTL5, LINC00598, DHRS4-AS1, NME2P1, POLE3, TUBB1, HSPA1L, FAM13B, PINK1, SEMA4F, GRAMD2A, TNFRSF13C, C1orf198, PRTN3, RAB27B, GDI1,
LGMN, PRIMA1, CCNDBP1, SIK3, RAB11A, D2HGDH, PPP1R1A, CDK10, CIB4, MYOM1, RANBP3L, HES5, OR10G3, CPNE5, TLCD2, CHML, RGPD4-DT, CELF2, LOC253842, CHMP3, OAZ1, HSPH1, BACE1, STK32C, CNTN6,
TOMM40L, TMSB4X, UBE3C, RASGRP2, DPYSL2, SUMO3, P4HA2, CARD19, LAMC3, DMBX1, NMUR1, CORO6, ZNG1E, CTNNB1, B3GNT7, CD99L2, DNAJC13, ANKRD55, KNG1, TMCC2, B3GALNT1, LMF2, REEP5, TBC1D19, FLVCR1-DT,
MGAT3, SYNPO2, DHRS7B, P2RX5, NR1I2, ABI1, MYO16, VPS35L, ZMAT4, PFKFB4, CLSTN1, BMPER, MRPL3, MACIR, MYC, PGAM4, ELFN1, HECTD1, MGA, C1orf52, FAM43B, TMEM14A, ATXN2, PHACTR2, EXOC3L2,
CHRFAM7A, ACYP1, RBKS, BAIAP2L2, TSSK2, TWIST2, CCDC124, LINC02716, DEFB119, WNT10B, FZR1, BSG, CNTN1, DNAH6, TDRD12, CDC42, ZIC3, C3orf52, CLUL1, FOXRED2, PDCL3, FCHSD1, PIK3R3, KCNC2, PPIP5K1,
LRRC3, MIGA1, MGC12916, RCAN3, TNIP2, XIAP, IFITM10

Low expression (491):
LOC401242, G0S2, RPS6KA3, RPS27, BCL11B, HLA-F-AS1, FASTKD3, GAS5, SNORD81, LOC100287430, GPD1, CCDC14, RPS10P7, RPL29P2, RPL30, AIM2, PPP1R15B, LMO4, HYI, RPL36, MACROD1, HOMER3, RPS5, RPL26, RPL23AP7,
THYN1, B3GNT5, PIN4, EPM2AIP1, GCFC2, PALS2, LIPT1, CCDC77, RPL23A, FUT4, RPP25, UXT, RPL13AP5, RPL34, RPL29, SNHG32, RPS14, GSTT2, RPSAP52, ANAPC10, RPL18AP3, RPS17, ZNF519, BHLHE22, RPL13AP6,
ELL2, RPL21P44, ZSCAN26, LOC730183, FMC1, RPL37A, FAM228A, RPL39, FLJ43681, NFKBID, GEN1, RPS24, SYCP2L, SNRPD2P1, RBM38, RPS29, ZFAS1, RPS10, MTCL1, NENF, PET100, BLOC1S1, RPS20, ZDHHC4, RPL18,
GAS1, CLIP4, ASCL1, SEMA3A, CCNB1IP1, ADGRG2, MRPL43, APBA3, RPL35A, RPL10L, RPS15A, RPL21, RPL13AP3, TOMM7, RPL10P1, UST, EPB41L4A-AS1, ZIK1, ZNF536, TMEM256, RPL31P11, RPL26L1, SPACA6, GRIN2A, SF3B6,
MTMR9LP, KIAA1217, AASDH, RNASE7, RPL15, COA4, RPRML, RPL32, KCNJ3, RPL13, MIR9-2HG, CLDN2, MCCD1, SYT6, IGF2BP2, PPP1CC, SNHG5, TNFAIP3, OR1L3, SPOPL, POU3F1, TSEN15, H4C1, ATOSA, PIK3IP1,
RPS15, LHX6, ZBED11, ABCA10, CASZ1, NPY, PHF21B, LSM3, GKAP1, RPS27A, FAP, GLA, DSCAML1, BAHD1, ERBB4, VLDLR, NAIP, RPS4Y1, GRIA3, RPS28, ERI2, TRPC3, RPL38, BAIAP2, LARP1BP1,
MAN2C1, SEH1L, MYH7B, CAAP1, TRPC4, UQCC3, LOC285074, C6orf120, XKR5, HSCB, H3C3, FZD1, H4C11, PTRHD1, PCNP, KIAA1755, LINC00938, ZNF184, LOC100289060, RPL10A, SIGIRR, UPK3A, UQCRHP2, RPL37, GJA3,
RPL17P50, CHRNB3, RPL23AP82, COMMD3, HBQ1, NPPA, LSM5, PRKAA1, FAU, XIST, L3MBTL4, TXNDC15, GNG10, MIDEAS, TNIP1, HNF1B, SIAH2, TMEM273, SNAI2, RSPO2, TMEM200C, FSTL5, RPS3, RHOBTB3, LSM8,
ZNF112, GEMIN4, H4C5, TSHZ3, SPCS3, RPL23, DUSP9, TOE1, LDB1, PPA2, IL16, TPT1P8, PLXNA2, WNT7A, THEM6, SNHG1, PGGT1B, NUDT9P1, ANAPC15, RPL13AP20, H4C13, IQCB1, FAM221A, RPL11, DUSP28,
SAP30L, AKAP7, MYCL, TMED7, LZTS1, HADH, H3-3B, RNF122, WDR13, FGD3, SLU7, H4C14, NACA4P, MOGAT2, BOLA1, CABP7, NAPRT, NACA, LOC100289230, GNPDA2, TIMM8A, ASPRV1, RPL31, RPL17, NR3C2,
RPL13A, STXBP6, MLLT6, MOSPD1, MRPL33, BST1, DPM3, GABPB2, FZD2, UNC5D, RPF1, OMP, TRABD, BTF3, TYSND1, GALNTL5, PXDN, PIWIL4, VRK2, HDAC7, PROK2, CNIH4, SMIM3, CDC26, GTF2B,
TP53INP1, RPS11, SNRPD2, LALBA, JTB, SLC32A1, ST3GAL6, C11orf96, H4C12, TPT1P4, ZNF394, NXPH2, EXOSC8, GUCA2B, KLHDC2, DLK1, STOML3, NTN4, EPHA5-AS1, ZNF615, FGFBP2, HROB, RPS19, SH2D7, SMCHD1,
CLN6, SLC4A7, LOC643630, LOXL4, RBIS, EME2, CCNH, ZNF547, NSMCE4A, UBXN4, DLX6-AS1, FNIP1, TOMM5, DAAM2, NR4A2, PPP1R3F, TPT1P9, HS2ST1, ELF2, H2AC25, CIDEB, TADA2A, RPL5, LOC646903, KLF5,
UNC13D, FAM53B, C20orf96, CSTF3, ECRG4, C4orf50, RPS26P11, EAPP, TACR1, VEZF1, JPX, RPS3A, UIMC1, LOC390282, HMGN5, SPATA25, DDX46, NACA2, TBC1D2B, PPIL6, SNX1, SPMIP10, LOC440311, MAP2K5, PIBF1,
ABT1, FUNDC2, FBXL3, CCDC59, C15orf61, FKBP7, ZNF300P1, ZNF572, ZNF441, CENPH, ETFRF1, CLSPN, SIT1, ABCC5, ACVR1C, C19orf44, SPRY3, TMA7, RPL35, NIF3L1, TBC1D8B, IGBP1, SYCP3, RAMP3, GAD2,
RPL10, POU3F3, ETV1, LRRCC1, GLTPD2, MED21, DNAJC25-GNG10, LYLDT1, RPL39L, PNOC, OSER1, RPL19, SIGLEC11, GRIP2, OPHN1, DLX1, RAB29, STON1, CENPV, KRTAP19-7, LIMD1, CEMIP2, ZNF709, VCAN, PID1,
ZNF699, TIPIN, ZBTB16, FEM1B, VAX2, HSPBAP1, ZEB2, DLG1, RPL23AP32, H3C4, TRAPPC2B, OR11H12, NDUFS5P7, LEAP2, SERTAD4-AS1, VPS37B, TOMM22, RLIG1, SLC47A2, REXO1, ZNF627, PAPOLA, KANSL1L, GSDME, POFUT1,
IQCF2, PELI2, H3C13, TMSB15B, KIAA0586, MYH9, PAN2, ZNF732, EIF4EBP1, TNFRSF9, PFN3, H3C15, ZNF292, RNF114, CRTAP, N4BP2L2, ARID3B, SSR4, PTF1A, UNC13B, ZNF731P, SEC16B, RAMP2, ANGPT2, VGLL3,
LOC389765, SH3BGRL, TFAM, NOP53, PAPLN, FAM110C, TAB1, DOK5, ALX3, PYM1, TXNRD2, TMC4, HAPLN2, H4C4, MN1, SFTPC, TSSK1B, AZU1, MYNN, FMO1, MRPL54, TBC1D15, BTF3P11, EPN3, ATP8B4,
ITFG2, RPL3P2, SDHD, PEX12, ECHDC3, ELOVL3, MYB, UBA52, NME4, TBX18, RND3, NAT9, TSEN54, TTC28, N4BP2L1, ARFIP1
